GO term: mannosyl diphosphorylinositol ceramide metabolic process
Species: Candida tropicalis MYA-3404
Database: Gene Ontology annotations
Description: The chemical reactions and pathways involving mannosyl diphosphorylinositol ceramide, any lipid with a phosphodiester bridge between an inositol residue and the ceramide group which contains two phosphoryl (-P(O)=) groups and a mannose derivative.
Identifier: GO:0006676
Synonyms: M(IP)2C metabolic process; M(IP)2C metabolism; mannosyl diphosphorylinositol ceramide metabolism
Parent terms: is a GPI anchor metabolic process; is a inositol phosphoceramide metabolic process
Aspect: biological process
Evidence codes: IEA electronic annotation

Genes annotated directly (1):
- IPT1 (inositolphosphotransferase): acts upstream of or within, IEA
